Set: DHPS
Species: Homo sapiens
Database: Harmonizome dataset Pathway Commons Protein-Protein Interactions
Description: deoxyhypusine synthase. This gene encodes a protein that is required for the formation of hypusine, a unique amino acid formed by the posttranslational modification of only one protein, eukaryotic translation initiation factor 5A. The encoded protein catalyzes the first step in hypusine formation by transferring the butylamine moiety of spermidine to a specific lysine residue of the eukaryotic translation initiation factor 5A precursor, forming an intermediate deoxyhypusine residue. Alternatively spliced transcript variants encoding multiple isoforms have been observed for this gene. [provided by RefSeq, May 2011] (NCBI Entrez Gene Database, 1725)
Link: http://www.ncbi.nlm.nih.gov/gene/1725
Set type: interacting protein
Association: protein-protein associations from low-throughput or high-throughput protein-protein interaction data
Measurement: association by data aggregation

Genes (30):
NUDT18, HSF1, UBE2H, ANKMY2, MAPK1, PHF3, RPA3, PLIN3, E2F4, TEK, DPP8, MAPK3, ARPC1B, ANP32B, ACTR2, EIF5A2, CTPS2, SURF2, EIF5A, SRP9, AAMP, SAE1, PPP2R5D, SRRM2, UBC,
ARIH1, NIF3L1, HNRNPF, ARF6, RPS6KA2
